GO term: nonribosomal peptide biosynthetic process
Species: Aspergillus nidulans FGSC A4
Database: Gene Ontology annotations
Description: The biosynthetic process in which peptide bond formation occurs in the absence of the translational machinery. Examples include the synthesis of antibiotic peptides, and glutathione.
Identifier: GO:0019184
Synonyms: non-ribosomal peptide biosynthesis; non-ribosomal peptide biosynthetic process; non-ribosomal peptide formation; non-ribosomal peptide synthesis; nonribosomal peptide anabolism; nonribosomal peptide biosynthesis
Parent terms: is a peptide biosynthetic process
Child terms with annotated genes: glutathione biosynthetic process (4); siderophore biosynthetic process (5)
Aspect: biological process
Evidence codes: IEA electronic annotation; IMP mutant phenotype

Genes annotated directly (2):
- sidC (nonribosomal siderophore peptide synthase SidC): acts upstream of or within, IMP PMID:12828635
- tdiA: involved in, IEA

Further genes annotated to more specific terms (8):
- glr1 (glutathione-disulfide reductase glrA)
- ANIA_10080 (GNAT family N-acetyltransferase)
- ANIA_10284 (glutathione synthase)
- ANIA_00608 (GNAT family N-acetyltransferase)
- ANIA_06234 (protein sidF)
- ANIA_02514 (putative gamma-cysteine synthetase regulatory subunit)
- ANIA_03150 (glutamate--cysteine ligase)
- sidA
